Organism: Homo sapiens
Source: Enrichr library Rummagene kinases
Set type: gene sets mined from supplementary tables of open-access papers
Resource: https://rummagene.com/

Genes (367):
AARS1, ABCC4, ACLY, ACTB, ACTN1, ACTN4, ACTR2, ACTR3, ADAM10, ADD3, ADSS2, AFDN, AHCY, AHNAK, ALDH9A1, ALDOA, ALDOC, ANO6, ANPEP, ANXA1, ANXA11, ANXA4, ANXA5, ANXA6, ANXA7,
AP2B1, APEH, ARHGAP18, ARHGAP25, ARHGDIA, ARHGEF1, ARPC2, ARPC3, ARPC5L, ARRDC1, ATIC, ATP1A1, ATP1B3, ATP2B1, ATP2B4, BLVRA, BSG, BTK, CAB39, CACNA2D2, CACYBP, CADM1, CALB2, CAND1, CAP1,
CAPG, CAPN1, CAPNS1, CAPZA1, CAPZB, CAST, CBR1, CCT2, CCT3, CCT4, CCT5, CCT7, CCT8, CD276, CD33, CD44, CD55, CD63, CD82, CD84, CHMP4B, CHMP4BP1, CIB1, CKB, CLIC1,
CLTC, CNDP2, CNP, CORO1A, CORO1B, CORO1C, CSK, CTTN, CYRIB, DBNL, DDAH2, DIAPH1, DIP2B, DOCK10, DOCK11, EEF1D, EEF1G, EEF2, EFHD2, EFNB1, EFR3A, EHD1, EHD4, ENO1, ENO2,
ENPP3, EPB41, EPB41L1, EPB41L2, EPHB1, ERBIN, ESYT1, EZR, FABP5, FABP5P3, FASN, FCGR2A, FCGR2B, FCGR2C, FDPS, FERMT2, FERMT3, FHL1, FLNA, FLNB, FMNL1, FSCN1, FYB1, G6PD, GAPDH,
GART, GDI2, GGT5, GLIPR2, GLUL, GNA13, GNAI2, GNAI3, GNAQ, GNAS, GNB1, GNB2, GOLGA7, GOT1, GPI, GRB2, GSR, GSS, GSTP1, HCLS1, HPGD, HSP90AA1, HSP90AA4P, HSP90AB1, HSP90AB3P,
HSPA4, HSPA5, HSPA8, HSPB1, HSPD1, HSPH1, ICAM1, IDH1, IGSF8, INPP5D, IQGAP1, IQGAP2, IST1, ITGA2, ITGA2B, ITGA4, ITGA5, ITGAV, ITGB1, KPNA2, KRAS, L1CAM, LAIR1, LAIR2, LAP3,
LASP1, LAT2, LCP1, LDHA, LDHB, LGALS1, LGALS3BP, LRP4, MARK2, MDH1, MFGE8, MIF, MINK1, MPP1, MSN, MTHFD1, MTPN, MVB12A, MVB12B, MYH9, MYL6, MYO1C, MYO1F, NAP1L1, NAP1L4,
NAPA, NARS1, NCSTN, NECTIN2, NEDD4, NHERF1, NIBAN1, NIBAN2, NRAS, NSFL1C, OAS2, OSTF1, P4HB, PACSIN2, PAFAH1B1, PAG1, PAICS, PAK1, PALM2AKAP2, PCBP1, PCNA, PDCD10, PDCD6, PDCD6IP, PDIA3,
PDLIM5, PDXK, PEBP1, PEPD, PFKP, PFN1, PGAM1, PGAM4, PGD, PGK1, PGLS, PHGDH, PKM, PLAUR, PLCB2, PLCB3, PLEK, PLEKHO1, PLEKHO2, PLIN3, PLSCR1, PLXNB2, PLXND1, PNP, PPIA,
PPP1CC, PPP1R18, PRDX1, PRDX6, PRKAR1A, PRKCB, PSAT1, PSMA2, PSMB2, PSME1, PTPN6, PTPRA, PTPRK, PYCARD, RAB14, RAB1A, RAB32, RAB5C, RAB7A, RAB8A, RAC2, RACGAP1, RACK1, RAP1A, RAP1B,
RAP1BL, RAP2C, RASA3, RASAL3, RDX, RFTN1, RHOA, RHOG, RNH1, RPN1, RPS18, RPS3, RPS8, RPSA, RPSA2, S100A11, SCARB1, SDCBP, SEMA7A, SERPINB1, SH2D3C, SH3BGRL, SH3KBP1, SIGLEC6, SIRPA,
SLC16A1, SLC1A4, SLC1A5, SLC3A2, SLC44A1, SNAP29, SND1, SNX5, SPART, SPN, STAT1, STK10, STK24, STOM, STXBP2, STXBP3, SYK, TAGLN2, TAOK3, TARS1, TBCA, TBXT, TCP1, TESC, TFRC,
TLN1, TMBIM1, TNIK, TNPO1, TPBG, TPI1, TPM3, TPM4, TPT1, TPT1P8, TRPV2, TSG101, TUBA1B, TWF2, TXNIP, TYMS, UBA1, UGP2, UNC13D, USP5, VANGL1, VASP, VAT1, VCL, VCP,
VIM, VPS25, VPS28, VPS37B, WAS, WASF2, WDR1, WIPF1, YES1, YKT6, YWHAB, YWHAE, YWHAH, YWHAQ, YWHAZ, ZC3HAV1, ZDHHC5

Gene list: PMC9838129-JEV2-11-12272-s003.xlsx-log2 Normalized KIT-EVs-Gene Names KIT
Study: PMC9838129
